SSB
Homo sapiens, miEAA, miRTarBase mature

microRNAs (7):
- hsa-miR-106b-3p
- hsa-miR-190a-3p
- hsa-miR-5011-5p
- hsa-miR-5007-3p
- hsa-let-7e-5p
- hsa-miR-335-3p
- hsa-miR-627-3p
